Organism: Homo sapiens
Source: ChEA3 tissue library, hematopoietic
Content: genes co-expressed with the factor in samples of this tissue

Co-expressed genes (300):
RP11-499O7.4 CTC-260E6.12 RP11-94P14.1 SNRPCP14 AC010547.9 TAC3 TSPAN5 AKR1C3 SH3TC2 RP11-410C4.2 CTBP2P5 COX6CP1 AL022345.10 MTCO3P20 Z95114.7 CA1 ART4 SLC9B1P4 TRIM58 TUBB8P3 ACSL6 MTCO3P23 MOB3B AHSP RP11-119F7.3
MTCO3P17 C1orf198 AP000354.2 TCP11L2 FECH FAXDC2 VIL1 SLC14A1 SEC14L3 RP11-1021O19.2 SNCA MORN4 YTHDF1P1 RP11-886H22.1 BPGM PLEK2 TENT5C ATP7A GMPR IFIT1B SELENBP1 EMC3 RP11-474D14.2 STRADB ABCC13
EPB42 SEC14L4 SLC16A9 FHDC1 TRIM10 PHOSPHO1 OTUD7B BNIP3L RFESD ESCO2 ALAS2 JAZF1 HMBS MIMS2 MFSD2B TRAK2 RP11-344N17.12 SOX6 YPEL4 ATOSB TCEANC SEC62 RUNDC3A GYPA HEMGN
TNS1 PAQR9 HBD PRDX2 RP11-65B23.5 RP11-529A4.15 BTNL10P ZNF969P MPP2 TRBV20OR9-2 RHCE CTSE SNRPCP6 MAS1 DCAF12 NATD1 RP11-456P18.2 THAP5 TSPY7P GYPB ABCG2 FZD5 CLCN3 MRPL57P3 SLC25A37
TMOD1 RP3-382I10.2 FBP2P1 MTND5P18 RP11-468E2.6 SLC25A21 TLCD4 RHD UBE2H ABHD6 RFTN2 GPR146 HRH4 RP11-278I4.1 USP15 OPTN CLIC2 PITHD1 CTD-2083E4.5 KLHDC8A SLC28A2 ANKRD9 GS1-345D13.1 ATP1B2 DMTN
FOXO3 ADCK1 C9orf78 UBBP4 EML1 SFXN2 GAB1 TCF23 RANBP10 ARV1 SLFN14 CTD-2192J16.20 MXI1 LSM11 MKRN1 DCUN1D1 SERBP1P5 GGT6 DNAL1 RNF14 HAP1 ZNF774 RMND5B SPANXN4 OR8H2
OR52A5 BCRP9 DNAH7 PDE4C RP11-42D20.1 AF001550.9 RP1-34L19.1 SLC35G4 RP11-228O6.2 SLC35G2 AMMECR1 RP3-426I6.2 ADAM29 RGS9 TMCC2 TMEM220 KAT2B GUCD1 CYP4F32P HAGH RPL7P9 MICAL2 ETFDH SAMD5 CPEB4
EEF1A1P38 CH17-262O2.1 DCAF4 RPL38P4 CD209 FERRY3 NPL MRPS31P2 NUDT4 ZIM2 ST8SIA1 RP11-509M23.1 NFIA UBE2B MOGAT3 COX6CP2 TMEM130 RHAG SULT2A1 LINC00674 RPP38 RP5-850E9.3 SLC48A1 KRT1 NPFFR1
EEF1A1P6 ZNF626 RPS3AP26 GEMIN8 EEF1A1P19 VPS35P1 TAC4 PCDHA9 CLCN2 PAGE2B NBPF13P CTD-2012J19.1 BBOF1 ZNF843 PPM1A RP11-346C16.2 CA6 EEF1A1P11 RPL7P6 TBCEL CTC-329H14.1 EEF2KMT AC105399.2 GRAMD2A SRXN1
RP11-100N21.1 XYLB FBXO27 SLC2A4 ACOXL CTD-2192J16.15 ANKH PDE4DIPP1 PKD2L2 NCEH1 FITM2 RPS3AP5 VCF1 REXO2 RP11-223J6.1 GPR155 BROX EIF4BP9 EEF1A1P22 NDUFA5P8 RP13-324D24.1 PCCB BNIP3P38 CTC-756D1.1 ZNF500
GYPE TFAP4 TANGO2 ASB18 CCDC142 ITSN1 SACK1F RPL23AP2 CHCHD4P3 RNF10 RP11-23B5.2 SMIM5 OAT GLRX RPS3AP6 GAPVD1 SLC2A1 SPATA6L GCLM RP11-231P20.2 ABCB6 RP11-23E10.4 SPECC1 MORN3 LHFPL5
SIM2 ZNF713 KLC3 ISCA1 GPR83 MARCHF8 ZNF382 YIPF6 ONECUT3 KCTD9P4 MTND4P32 CEP76 RP11-443P15.2 CYB5A OR2W3 RP1-296G17.3 DRAXIN MED28P7 RAB2B EEF1A1P9 ABCA8 TMEM14B Z97634.3 FER1L4 ZDHHC8BP

Transcription factor: ZNF23 (zinc finger protein 23)
